# ZNF709 (zinc finger protein 709)

Organism: Homo sapiens
Source: TransmiR v3, ChIP-seq

Level 1: binding at a predicted promoter (20):
hsa-mir-12136, hsa-mir-1227, hsa-mir-1302-10, hsa-mir-1302-3, hsa-mir-153-1, hsa-mir-2467, hsa-mir-422a, hsa-mir-4440, hsa-mir-4441, hsa-mir-4520-2, hsa-mir-4793, hsa-mir-486-1, hsa-mir-548h-2, hsa-mir-5696, hsa-mir-626, hsa-mir-6789, hsa-mir-6835, hsa-mir-6859-2, hsa-mir-7-3, hsa-mir-7161

Level 2: binding at a promoter supported by high-throughput data (30):
- hsa-mir-1253
- hsa-mir-1278
- hsa-mir-1292
- hsa-mir-1914
- hsa-mir-2909
- hsa-mir-30c-1
- hsa-mir-30e
- hsa-mir-3121
- hsa-mir-340
- hsa-mir-3680-1
- hsa-mir-4470
- hsa-mir-4485
- hsa-mir-4503
- hsa-mir-4774
- hsa-mir-499a
- hsa-mir-5000
- hsa-mir-5001
- hsa-mir-558
- hsa-mir-586
- hsa-mir-591
- hsa-mir-6125
- hsa-mir-647
- hsa-mir-6512
- hsa-mir-6752
- hsa-mir-6780a
- hsa-mir-6812
- hsa-mir-6859-3
- hsa-mir-6866
- hsa-mir-762
- hsa-mir-877
